Organism: Xenopus tropicalis
Source: Gene Ontology annotations
Aspect: cellular component
Evidence codes: IBA biological aspect of ancestor; IEA electronic annotation; ISS sequence or structural similarity

Genes annotated directly (4):
- sdhb: part of, ISS
- sdhc: part of, IEA; IBA
- sdhd: part of, ISS; IEA; IBA
- sdha: part of, IBA

GO term: respiratory chain complex II (succinate dehydrogenase)
A part of the respiratory chain, containing the four polypeptide subunits of succinate dehydrogenase, flavin-adenine dinucleotide and iron-sulfur. Catalyzes the oxidation of succinate by ubiquinone. Connects the TCA cycle with the respiratory chain.
Identifier: GO:0045273
Parent terms: is a membrane protein complex; is a respiratory chain complex; is a oxidoreductase complex
